# clathrin coat assembly

Organism: Candida dubliniensis CD36
Source: Gene Ontology annotations
Aspect: biological process
Evidence codes: IEA electronic annotation

The process that results in the assembly of clathrin triskelia into the ordered structure known as a clathrin cage.

Genes annotated directly (1):
- CD36_40640 (uncharacterized protein): acts upstream of or within, IEA

Identifier: GO:0048268
Synonyms: clathrin cage assembly
Parent terms: is a protein-containing complex assembly
